Organism: Drosophila melanogaster
Source: Gene Ontology annotations
Aspect: molecular function
Evidence codes: IDA direct assay; IEA electronic annotation; IPI physical interaction; ISS sequence or structural similarity

Genes annotated directly (18):
- aop (anterior open): enables, IPI with Fbl6 PMID:18426905
- Arl1 (ADP ribosylation factor-like 1): enables, IPI with Golgin245, GCC88, GCC185, Golgin97 PMID:19001129
- Atg101 (Autophagy-related 101): enables, IPI with Atg13 PMID:24895579
- Bap60 (Brahma associated protein 60kD): enables, IPI with erm PMID:24618901
- cno (canoe): enables, IPI with pins PMID:22024168
- dsh (dishevelled): enables, IPI with nkd PMID:11356022
- fra (frazzled): enables, IPI with Trim9 PMID:22084112
- HDAC3 (Histone deacetylase 3): enables, IPI with erm PMID:24618901
- Nedd4 (Nedd4): enables, IDA PMID:16531238; IPI with comm PMID:17074801
- PCID2 (PCI domain-containing protein 2): enables, IPI with Moe (has input InterPro:IPR000299) PMID:28554770
- pico (pico): enables, IPI with Trim9 PMID:22084112
- pins (partner of inscuteable): enables, IPI with cno PMID:22024168
- pll (pelle): enables, IPI with tub PMID:10589682
- sd (scalloped): enables, IPI with vg PMID:9869635
- tub (tube): enables, IPI with pll PMID:10589682
- Ubc6 (Ubiquitin conjugating enzyme 6): enables, IPI with p53 PMID:21205821
- Ubx (Ultrabithorax): enables, IPI with exd PMID:10067897
- Wdr92: enables, ISS

Genes annotated directly: enables, IEA (5):
- Arfip (Arfaptin)
- fkh (fork head)
- ICA69 (Islet cell autoantigen 69 kDa)
- N (Notch)
- PICK1 (Protein interacting with C kinase 1)

Further genes annotated to more specific terms (49):
- Ack (Activated Cdc42 kinase)
- aPKC (atypical protein kinase C)
- CG12384 (uncharacterized protein)
- CG4537 (uncharacterized protein)
- CG9899 (uncharacterized protein)
- chico (chico)
- cindr (CIN85 and CD2AP related)
- comm (commissureless)
- Cp190 (Centrosomal protein 190kD)
- ctp (cut up)
- Ctr9 (Ctr9)
- Dark (Death-associated APAF1-related killer)
- Dcp-1 (Death caspase-1)
- Desi (Desiccate)
- Dlc90F (Dynein light chain 90F)
- dos (daughter of sevenless)
- Drice (Death related ICE-like caspase)
- Dronc (Death regulator Nedd2-like caspase)
- Dys (Dystrophin)
- e(y)2 (enhancer of yellow 2)
- ena (enabled)
- Fadd
- Fbl6 (F-box and leucine-rich repeat protein 6)
- fz2 (frizzled 2)
- gro (groucho)
- hid (head involution defective)
- Hsp83 (Heat shock protein 83)
- imd (immune deficiency)
- Lar (Leukocyte-antigen-related-like)
- lolal (lola like)
- mim (missing-in-metastasis)
- mod(mdg4) (modifier of mdg4)
- Myd88 (Myd88)
- Nak (Numb-associated kinase)
- Ndfip (Nedd4 family interacting protein)
- nkd (naked cuticle)
- Pak (p21-activated kinase)
- Pi3K68D (Phosphatidylinositol 3-kinase 68D)
- psq (pipsqueak)
- Pten (Phosphatase and tensin homolog)
- Rala (Ras-like protein A)
- RhoGAP92B (Rho GTPase activating protein at 92B)
- rst (roughest)
- Snr1 (Snf5-related 1)
- Ssrp
- STUB1 (STIP1 homology and U-box containing protein 1)
- Tl (Toll)
- Trl (Trithorax-like)
- ttk (tramtrack)

GO term: protein domain specific binding
Binding to a specific domain of a protein.
Identifier: GO:0019904
Synonyms: protein domain-specific binding
Parent terms: is a protein binding
Child terms with annotated genes: SH3 domain binding (7); PDZ domain binding (8); TPR domain binding (2); POZ domain binding (6); SAM domain binding (2); SH2 domain binding (6); WW domain binding (4); CARD domain binding (3); PTB domain binding (1); chromo shadow domain binding (1); death domain binding (2); C2H2 zinc finger domain binding (1); TIR domain binding (2); SET domain binding (1); HMG box domain binding (1); CRD domain binding (1); disordered domain specific binding (2); BIR domain binding (3)
